Organism: Rattus norvegicus
Source: Reactome, Enrichment Map gene sets
Note: members projected from human orthologs

Genes (59):
- Psma5 (proteasome 20S subunit alpha 5)
- Psmc1 (proteasome 26S subunit, ATPase 1)
- Anapc7 (anaphase promoting complex subunit 7)
- Ubbl1 (ubiquitin B like 1)
- Nek2l1 (NIMA (never in mitosis gene a)-related kinase 2-like 1)
- Psmb6 (proteasome 20S subunit beta 6)
- Anapc10 (anaphase promoting complex subunit 10)
- Psmb4 (proteasome 20S subunit beta 4)
- Psmc5 (proteasome 26S subunit, ATPase 5)
- Rps27a (ribosomal protein S27a)
- Psma1 (proteasome 20S subunit alpha 1)
- Psmd6 (proteasome 26S subunit, non-ATPase 6)
- Ube2d1 (ubiquitin-conjugating enzyme E2D 1)
- Psmb2 (proteasome 20S subunit beta 2)
- Ube2c (ubiquitin-conjugating enzyme E2C)
- Psmd2 (proteasome 26S subunit ubiquitin receptor, non-ATPase 2)
- Cdk1 (cyclin-dependent kinase 1)
- Anapc5 (anaphase-promoting complex subunit 5)
- Psmb1 (proteasome 20S subunit beta 1)
- Psmb5 (proteasome 20S subunit beta 5)
- Psma4 (proteasome 20S subunit alpha 4)
- Psmb3 (proteasome 20S subunit beta 3)
- Psmd12 (proteasome 26S subunit, non-ATPase 12)
- Psmd7 (proteasome 26S subunit, non-ATPase 7)
- Psmd3 (proteasome 26S subunit, non-ATPase 3)
- Mad2l1 (mitotic arrest deficient 2 like 1)
- Psmc6 (proteasome 26S subunit, ATPase 6)
- Bub1b (BUB1 mitotic checkpoint serine/threonine kinase B)
- Psmd13 (proteasome 26S subunit, non-ATPase 13)
- Cdc23 (cell division cycle 23)
- Anapc15 (anaphase promoting complex subunit 15)
- Ube2s (ubiquitin-conjugating enzyme E2S)
- Ccna2 (cyclin A2)
- Psma6 (proteasome 20S subunit alpha 6)
- Ccna1 (cyclin A1)
- Psma2 (proteasome 20S subunit alpha 2)
- Psmd11 (proteasome 26S subunit, non-ATPase 11)
- Anapc2 (anaphase promoting complex subunit 2)
- Anapc16 (anaphase promoting complex subunit 16)
- Ubc (ubiquitin C)
- Anapc1 (anaphase promoting complex subunit 1)
- Ubb (ubiquitin B)
- Ube2e1 (ubiquitin-conjugating enzyme E2E 1)
- Cdc20 (cell division cycle 20)
- Psmc3 (proteasome 26S subunit, ATPase 3)
- Psmc4 (proteasome 26S subunit, ATPase 4)
- Psmb7 (proteasome 20S subunit beta 7)
- Anapc4 (anaphase promoting complex subunit 4)
- Psma3 (proteasome 20S subunit alpha 3)
- Psma7 (proteasome 20S subunit alpha 7)
- Psmb6l1 (proteasome 20S subunit beta 6 like 1)
- Cdc26 (cell division cycle 26)
- Cdc27 (cell division cycle 27)
- Psmd8 (proteasome 26S subunit, non-ATPase 8)
- Psmd14 (proteasome 26S subunit, non-ATPase 14)
- Psmc2 (proteasome 26S subunit, ATPase 2)
- Psmd1 (proteasome 26S subunit, non-ATPase 1)
- Cdc16 (cell division cycle 16)
- Adrm1 (ADRM1 26S proteasome ubiquitin receptor)

Pathway: APC:Cdc20 mediated degradation of cell cycle proteins prior to satisfation of the cell cycle checkpoint
Identifier: R-RNO-179419.1
